# columnar/cuboidal epithelial cell maturation

Organism: Mus musculus
Source: Gene Ontology annotations
Aspect: biological process
Evidence codes: IMP mutant phenotype

The developmental process, independent of morphogenetic (shape) change, that is required for a columna/cuboidal epithelial cell to attain its fully functional state. A columnar/cuboidal epithelial cell is a cell usually found in a two dimensional sheet with a free surface. Columnar/cuboidal epithelial cells take on the shape of a column or cube.

Genes annotated directly (1):
- Tgfb1 (transforming growth factor, beta 1): acts upstream of or within, IMP (occurs in ameloblast) PMID:31336344

Further genes annotated to more specific terms (4):
- Gpat4 (glycerol-3-phosphate acyltransferase 4)
- Tmigd1 (transmembrane and immunoglobulin domain containing 1)
- Hif1a (hypoxia inducible factor 1, alpha subunit)
- Hoxa5 (homeobox A5)

Identifier: GO:0002069
Parent terms: is a epithelial cell maturation; part of columnar/cuboidal epithelial cell development
Child terms with annotated genes: glandular epithelial cell maturation (1); intestinal epithelial cell maturation (3)
